Organism: Homo sapiens
Source: Enrichr library Jensen COMPARTMENTS
Set type: proteins located in a subcellular compartment
Resource: http://compartments.jensenlab.org/

Genes (23):
ADAM9, CA4, CD14, CD59, CEACAM5, EFNA5, F10, F3, FLT3LG, FOLR1, GGT1, GGT2P, GGT5, GGT6, GGT7, GGTLC1, GGTLC2, GGTLC3, GP1BA, GPIHBP1, HYAL2, PKHD1, THY1

Gene set: Intrinsic component of external side of plasma membrane
